endopeptidase activity
Rattus norvegicus, Gene Ontology annotations

Catalysis of the hydrolysis of internal, alpha-peptide bonds in a polypeptide chain.

Identifier: GO:0004175
Parent terms: is a peptidase activity
Child terms with annotated genes: aspartic-type endopeptidase activity (27); cysteine-type endopeptidase activity (86); metalloendopeptidase activity (113); serine-type endopeptidase activity (207); threonine-type endopeptidase activity (10); signal peptidase activity (5); oligopeptidase activity (5)
Aspect: molecular function
Further genes annotated only to more specific terms: 345
Evidence codes: IBA biological aspect of ancestor; IDA direct assay; IEA electronic annotation; IMP mutant phenotype; ISO sequence orthology; ISS sequence or structural similarity

Genes annotated directly (27):
- Adamts13 (ADAM metallopeptidase with thrombospondin type 1 motif, 13): enables, IDA PMID:19652891; IEA; ISO
- Bace1 (beta-secretase 1): enables, ISS; IEA; ISO
- Casp12 (caspase 12): enables, IDA PMID:18332441; IEA
- Casp3 (caspase 3): enables, ISS; IEA; ISO
- Casp6 (caspase 6): enables, IDA PMID:12081569; ISO
- Cd46 (CD46 molecule): contributes to, IDA PMID:15215199 | enables, ISO
- Cfd (complement factor D): enables, IDA PMID:1953671; IEA
- Cps1 (carbamoyl-phosphate synthase 1): enables, IDA PMID:15304357
- Ctsb (cathepsin B): enables, IDA PMID:11687729; IDA PMID:8702598; IMP PMID:8717430; ISO
- Ctsd (cathepsin D): enables, IDA PMID:11687729; IDA PMID:12666874; IDA PMID:8702598; IMP PMID:8717430; 2 more
- F7 (coagulation factor VII): enables, IDA PMID:12757778
- Jmjd7 (jumonji domain containing 7): enables, IBA; IEA; ISO
- Klk1 (kallikrein 1): enables, IDA PMID:16231010
- Malt1 (MALT1 paracaspase): enables, IBA; IEA; ISO
- Mipep (mitochondrial intermediate peptidase): enables, IDA PMID:1322290
- Mmp8 (matrix metallopeptidase 8): enables, IMP (has input Tnf; part of positive regulation of tumor necrosis factor production; occurs in microglial cell) PMID:25049354; ISO
- Ncstn (nicastrin): contributes to, IEA; ISO
- Pcsk1 (proprotein convertase subtilisin/kexin type 1): enables, IDA PMID:10087454; IMP PMID:9556596; ISO
- Plg (plasminogen): enables, IDA PMID:12928439; IDA PMID:7864083; IBA; ISO
- Pmpca (peptidase, mitochondrial processing subunit alpha): enables, IDA PMID:2236012
- Pmpcb (peptidase, mitochondrial processing subunit beta): enables, IDA PMID:11563836
- Prep (prolyl endopeptidase): enables, IDA PMID:11792464; IDA PMID:17415460
- Psen1 (presenilin 1): enables, IDA PMID:15456764; IEA; ISO
- Rce1 (Ras converting CAAX endopeptidase 1): enables, ISS; IEA; ISO
- Ren (renin): enables, IDA PMID:7060565; IEA; ISO
- Rhbdd1 (rhomboid domain containing 1): enables, ISO; ISS PMID:22624035
- Tpp1 (tripeptidyl peptidase 1): enables, IDA PMID:10679303; IBA; ISO; ISS PMID:14609438

Genes annotated directly: enables, ISO (30):
Ace Adam7 Adamts3 Atg4b Capn7 Casp1 Casp8 Cma1 Corin Cpne1 Ctsl Ece1 Erap1 F2 Furin Kdm8 Klk1c10 Mbtps1 Mmel1 Mmp1 Mmp13 Mmp3 Mmp9 Nln Nlrp1a
Pcsk2 Pcsk5 Pcsk6 Psen2 Tmem59

Genes annotated directly: enables, IEA; ISO (22):
- Ace2 (angiotensin converting enzyme 2)
- Adam10 (ADAM metallopeptidase domain 10)
- Adamts15 (ADAM metallopeptidase with thrombospondin type 1 motif, 15)
- Adamts20 (ADAM metallopeptidase with thrombospondin type 1 motif, 20)
- Adamts5 (ADAM metallopeptidase with thrombospondin type 1 motif, 5)
- Adamts9 (ADAM metallopeptidase with thrombospondin type 1 motif, 9)
- Clpp (caseinolytic mitochondrial matrix peptidase proteolytic subunit)
- Ctsh (cathepsin H)
- Elane (elastase, neutrophil expressed)
- Fap (fibroblast activation protein, alpha)
- Htra3 (HtrA serine peptidase 3)
- Htra4 (HtrA serine peptidase 4)
- Ide (insulin degrading enzyme)
- Klk13 (kallikrein related-peptidase 13)
- Mme (membrane metallo-endopeptidase)
- Mmp14 (matrix metallopeptidase 14)
- Mmp2 (matrix metallopeptidase 2)
- Napsa (napsin A aspartic peptidase)
- Pappa (pappalysin 1)
- Pcsk9 (proprotein convertase subtilisin/kexin type 9)
- Pidd1 (p53-induced death domain protein 1)
- Zmpste24 (zinc metallopeptidase STE24)

Genes annotated directly: enables, ISS; ISO (6):
Shh Adam17 F9 Cela2a Mmp7 Parl

Genes annotated directly: enables, IBA (9):
- Psmb5 (proteasome 20S subunit beta 5)
- Pik3ip1 (phosphoinositide-3-kinase interacting protein 1)
- Psmb10 (proteasome 20S subunit beta 10)
- Psmb6 (proteasome 20S subunit beta 6)
- Psmb7 (proteasome 20S subunit beta 7)
- Psmb8 (proteasome 20S subunit beta 8)
- Psmb9 (proteasome 20S subunit beta 9)
- Psmb6l1 (proteasome 20S subunit beta 6 like 1)
- Immp1l (inner mitochondrial membrane peptidase subunit 1)

Genes annotated directly: enables, IEA (7):
Cela3b, Gzma, Gzmb, Immp2l, LOC102553861, Pappa2, Trabd2b

Shown not to apply (2):
- Hgf (hepatocyte growth factor): enables, IBA
- Mst1 (macrophage stimulating 1): enables, IBA
